Gene set: HCC1395-breast
Species: Homo sapiens
Database: Enrichr library Achilles fitness
Set type: genes whose shRNA knockdown changes the fitness of a cancer cell line more than in other lines
Resource: http://www.broadinstitute.org/achilles

Fitness increased (78):
- SLC25A12 (solute carrier family 25 member 12)
- TBC1D8B (TBC1 domain family member 8B)
- MBD1 (methyl-CpG binding domain protein 1)
- PI4KAP2 (phosphatidylinositol 4-kinase alpha pseudogene 2)
- CDKN1C (cyclin dependent kinase inhibitor 1C)
- TSHZ1 (teashirt zinc finger homeobox 1)
- PSMD9 (proteasome 26S subunit, non-ATPase 9)
- HRK (harakiri, BCL2 interacting protein)
- IL1B (interleukin 1 beta)
- PDCD1 (programmed cell death 1)
- BCL2L1 (BCL2 like 1)
- CLNS1A (chloride nucleotide-sensitive channel 1A)
- PMM1 (phosphomannomutase 1)
- CASP5 (caspase 5)
- MED20 (mediator complex subunit 20)
- GPR142 (G protein-coupled receptor 142)
- EIF5AL1 (eukaryotic translation initiation factor 5A like 1)
- KRT19 (keratin 19)
- SSX5 (SSX family member 5)
- ZNF462 (zinc finger protein 462)
- SNRPC (small nuclear ribonucleoprotein polypeptide C)
- ARF5 (ARF GTPase 5)
- HSD11B2 (hydroxysteroid 11-beta dehydrogenase 2)
- LYZL1 (lysozyme like 1)
- NUCLEOLIN (nucleolin multifunctional protein)
- APOO (apolipoprotein O)
- PI4KAP1 (phosphatidylinositol 4-kinase alpha pseudogene 1)
- LBP (lipopolysaccharide binding protein)
- AKNA (AT-hook transcription factor)
- ZNF566 (zinc finger protein 566)
- EBAG9 (estrogen receptor binding site associated antigen 9)
- DDX41 (DEAD-box helicase 41)
- EIF5A (eukaryotic translation initiation factor 5A)
- RPL36A-HNRNPH2 (RPL36A-HNRNPH2 readthrough)
- KLK1 (kallikrein 1)
- PLPPR1 (phospholipid phosphatase related 1)
- GTPBP4 (GTP binding protein 4)
- KRT1 (keratin 1)
- ADRA2A (adrenoceptor alpha 2A)
- RNASE8 (ribonuclease A family member 8)
- TNFRSF14 (TNF receptor superfamily member 14)
- RAB5B (RAB5B, member RAS oncogene family)
- ABCC13 (ATP binding cassette subfamily C member 13 (pseudogene))
- HNRNPH2 (heterogeneous nuclear ribonucleoprotein H2)
- CAD (carbamoyl-phosphate synthetase 2, aspartate transcarbamylase, and dihydroorotase)
- TBL3 (transducin beta like 3)
- MOGAT1 (monoacylglycerol O-acyltransferase 1)
- GPR19 (G protein-coupled receptor 19)
- AIF1L (allograft inflammatory factor 1 like)
- PLCB4 (phospholipase C beta 4)
- PSMB5 (proteasome 20S subunit beta 5)
- EPS8 (EGFR pathway substrate 8, signaling adaptor)
- UBR5 (ubiquitin protein ligase E3 component n-recognin 5)
- MED14 (mediator complex subunit 14)
- EPHA4 (EPH receptor A4)
- PAQR6 (progestin and adipoQ receptor family member 6)
- SRP19 (signal recognition particle 19)
- TRIM26 (tripartite motif containing 26)
- PI4KA (phosphatidylinositol 4-kinase alpha)
- CYLD (CYLD lysine 63 deubiquitinase)
- DOP1A (DOP1 leucine zipper like protein A)
- PRSS30P (serine protease 30, pseudogene)
- SLCO1B1 (solute carrier organic anion transporter family member 1B1)
- SNRPB2 (small nuclear ribonucleoprotein polypeptide B2)
- HIBADH (3-hydroxyisobutyrate dehydrogenase)
- SSX4 (SSX family member 4)
- PON2 (paraoxonase 2)
- TRIM36 (tripartite motif containing 36)
- TRRAP (transformation/transcription domain associated protein)
- SSX4B (SSX family member 4B)
- SRRT (serrate, RNA effector molecule)
- CTU1 (cytosolic thiouridylase subunit 1)
- TRIR (telomerase RNA component interacting RNase)
- HSD11B1L (hydroxysteroid 11-beta dehydrogenase 1 like)
- DDX19B (DEAD-box helicase 19B)
- FOXM1 (forkhead box M1)
- CACNA1F (calcium voltage-gated channel subunit alpha1 F)
- CDK9 (cyclin dependent kinase 9)

Fitness decreased (48):
RGL4, APC, PIK3CB, STAT5A, TRAIP, IFNK, TCF20, ZNF48, ATCAY, ARID1A, MAP3K7, GPR143, GTF2A1L, SRSF7, HMGCS2, HNF4G, DNM1P46, RANBP2, FLG2, CLK3, MAD1L1, IGFBP5, GAK, ALDH7A1, LYRM2,
PSIP1, POM121, TOPBP1, QARS, CSF1, DDX17, GBA1, RAC1, SIRPA, ERBIN, CYP4A22, ATP2A2, RAD17, SKA2, BCAR3, RABGGTA, COPS5, CDKL3, ZNF600, SULT1C4, POM121C, RHOA, PSMA4
